Carcinoma, Lung
Homo sapiens, miEAA, HMDD precursor

microRNAs (50):
- hsa-mir-1236
- hsa-mir-1244-1
- hsa-mir-27a
- hsa-mir-30a
- hsa-mir-21
- hsa-mir-495
- hsa-mir-486-1
- hsa-mir-616
- hsa-mir-93
- hsa-mir-328
- hsa-mir-127
- hsa-mir-34a
- hsa-mir-490
- hsa-mir-196a-2
- hsa-mir-451a
- hsa-mir-155
- hsa-mir-133b
- hsa-mir-19a
- hsa-mir-558
- hsa-mir-223
- hsa-mir-214
- hsa-mir-29c
- hsa-mir-25
- hsa-mir-200c
- hsa-mir-34c
- hsa-mir-222
- hsa-mir-192
- hsa-mir-338
- hsa-mir-370
- hsa-mir-15b
- hsa-mir-187
- hsa-mir-122
- hsa-mir-557
- hsa-mir-125a
- hsa-mir-509-1
- hsa-mir-107
- hsa-mir-183
- hsa-mir-200a
- hsa-mir-200b
- hsa-mir-33b
- hsa-mir-149
- hsa-mir-146a
- hsa-mir-106b
- hsa-mir-203a
- hsa-mir-29a
- hsa-mir-570
- hsa-mir-302b
- hsa-mir-31
- hsa-mir-206
- hsa-mir-383
